GO term: regulation of multicellular organism growth
Species: Drosophila melanogaster
Database: Gene Ontology annotations
Description: Any process that modulates the frequency, rate or extent of growth of the body of an organism so that it reaches its usual body size.
Identifier: GO:0040014
Synonyms: regulation of body growth; regulation of body size
Parent terms: is a regulation of developmental growth; is a regulation of multicellular organismal process
Regulates: regulates multicellular organism growth
Child terms with annotated genes: negative regulation of multicellular organism growth (13); positive regulation of multicellular organism growth (28)
Aspect: biological process
Evidence codes: IGI genetic interaction; IMP mutant phenotype

Genes annotated directly (15):
- Akt (Akt kinase): acts upstream of positive effect, IMP PMID:10962553
- Ilp2 (Insulin-like peptide 2): involved in, IMP PMID:11250149
- InR (Insulin-like receptor): involved in, IMP PMID:16086608; IMP PMID:16182527; IMP PMID:8603594
- mir-9a (mir-9a stem loop): involved in, IMP PMID:26138755
- mir-ban (bantam): involved in, IMP PMID:12196398
- Nf1 (Neurofibromin 1): involved in, IMP PMID:9115203
- Ns1 (Nucleostemin 1): involved in, IMP PMID:18628395
- Pi3K92E (Phosphatidylinositol 3-kinase 92E): involved in, IMP PMID:16182526; IMP PMID:16182527
- pip (pipe): involved in, IMP PMID:16049108
- Pten (Phosphatase and tensin homolog): involved in, IMP PMID:16182527
- Raf (Raf oncogene): involved in, IMP PMID:16182526
- Ras85D (Ras oncogene at 85D): involved in, IMP PMID:16182526
- sNPF (short neuropeptide F precursor): involved in, IMP PMID:15385546
- sNPF-R (short neuropeptide F receptor): involved in, IGI with mir-9a PMID:26138755
- wbl (windbeutel): involved in, IMP PMID:16049108

Further genes annotated to more specific terms (33):
Ac76E, btsz, chico, Desat1, egr, ey, fkh, foxo, Gbp1, gt, Hr4, Ilp6, lic, mir-8, Myc, Orct2, p38b, p53, Pdk1, PIP4K, Rabex-5, Rassf, RASSF8, sav, Sdr,
step, Tace, Tcs5, Tctp, Tl, tor, tsl, upd2
